microRNA: mmu-miR-200c-3p
Species: Mus musculus
Database: DIANA-TarBase v9

Targets supported by HITS-CLIP (10):
Rps20, Gramd2b, Cdk6, Trp53inp1, Aftph, Zfp54, Ddx3x, Itch, Srpk1, Rpl13

Targets supported by Luciferase Reporter Assay (1):
- Zfpm2 (zinc finger protein, multitype 2)

Targets supported by Luciferase Reporter Assay, qPCR (2):
Zeb1, Zeb2

Targets supported by Western Blot (1):
Tgfb1

Targets supported by qCLASH (12):
Rhot1, Dpysl2, Rap2c, Wapl, Nup153, Gigyf1, Eipr1, Fign, Slc19a2, Vars1, Mgst2, Ctso
